Organism: Homo sapiens
Source: Probes & Drugs

Targets (15):
- AURKA (aurora kinase A): biochemical pActivity 4.9
- FLT3 (fms related receptor tyrosine kinase 3): inhibitor; biochemical pActivity 6.47
- FLT4 (fms related receptor tyrosine kinase 4): inhibitor; biochemical pActivity 6.91
- KDR (kinase insert domain receptor): inhibitor; biochemical pActivity 8.7
- LCK (LCK proto-oncogene, Src family tyrosine kinase): inhibitor; biochemical pActivity 5.95
- MAP4K1 (mitogen-activated protein kinase kinase kinase kinase 1): inhibitor; biochemical pActivity 6.27
- MAP4K2 (mitogen-activated protein kinase kinase kinase kinase 2): inhibitor; biochemical pActivity 5.85
- MAP4K3 (mitogen-activated protein kinase kinase kinase kinase 3): inhibitor; biochemical pActivity 5.74
- MAP4K5 (mitogen-activated protein kinase kinase kinase kinase 5): inhibitor; biochemical pActivity 6.02
- MLKL (mixed lineage kinase domain like pseudokinase): binding agent, inhibitor; biochemical pActivity 6.3; cellular pActivity 6.28
- RET (ret proto-oncogene): inhibitor; biochemical pActivity 6.47
- RIPK1 (receptor interacting serine/threonine kinase 1): biochemical pActivity 7.19
- RIPK3 (receptor interacting serine/threonine kinase 3): biochemical pActivity 6.17
- TNIK (TRAF2 and NCK interacting kinase): inhibitor; biochemical pActivity 5.63
- TNK1 (tyrosine kinase non receptor 1): inhibitor; biochemical pActivity 6.11

Compound: GW806742X
